Organism: Homo sapiens
Source: miEAA, NPInter mature

microRNAs (18):
hsa-miR-106a-3p, hsa-miR-199a-5p, hsa-miR-199b-5p, hsa-miR-212-5p, hsa-miR-296-3p, hsa-miR-326, hsa-miR-330-3p, hsa-miR-34a-3p, hsa-miR-34c-5p, hsa-miR-369-3p, hsa-miR-374a-3p, hsa-miR-374b-3p, hsa-miR-449a, hsa-miR-449b-3p, hsa-miR-485-3p, hsa-miR-493-5p, hsa-miR-6884-5p, hsa-miR-760

microRNA set: AP001065.2
